# POLB

Organism: Homo sapiens
Source: Harmonizome dataset Pathway Commons Protein-Protein Interactions
Set type: interacting protein
Association: protein-protein associations from low-throughput or high-throughput protein-protein interaction data
Measurement: association by data aggregation

polymerase (DNA directed), beta. The protein encoded by this gene is a DNA polymerase involved in base excision and repair, also called gap-filling DNA synthesis. The encoded protein, acting as a monomer, is normally found in the cytoplasm, but it translocates to the nucleus upon DNA damage. Several transcript variants of this gene exist, but the full-length nature of only one has been described to date. [provided by RefSeq, Sep 2011] (NCBI Entrez Gene Database, 5423)

Genes (306):
POLR1C, RPL30, DNAJC9, RAD9A, DDB2, TFAM, RPA2, U2AF1, RPL35, SPACA9, CYREN, AMMECR1L, MAPKAPK5, RBM42, POLR3F, ARID3A, IPPK, HMGA2, HMGB2, RPS6, MRPS2, RPS28, APEX1, SPRR4, RTCB,
NR4A1, SART3, PCBP2, WDR5, SRP14, MSH2, LSM14B, DUS3L, DAZAP1, DRAP1, HRAS, RFC3, MAP2, MAPKAPK3, IGF2BP3, SRP9, POLR3C, POLR3B, GARIN6, MSH3, RPL36A, ANAPC15, RPS13, ARID3B, KIFC1,
ZNF787, CCNG1, VCY, RPL23, UBD, UBE2S, POLR2E, RPS29, ATF2, HNRNPD, TIA1, RPS8, ALYREF, KLF16, RPA1, SPC24, HP1BP3, ASXL1, HMGN3, C1orf35, H1-1, SRSF9, H2BC1, MRPS9, HNRNPK,
TTLL7, NEIL1, PARP1, KDM4D, RPL22, RBM4, EIF1AY, TRMT6, ELOF1, MPG, WRN, DIS3L2, FOXK1, XRCC1, HMGB3, RPS17, SRSF2, INTS3, RPL29, RFC1, SMARCA5, IGF2BP1, MSL3, RPL18, YBX1,
RPL24, DDX1, LSM2, SSBP1, RPS25, RPS11, NXF1, SERBP1, CALU, UBC, POLR3A, SNRPD3, PPP2R3B, SRSF5, SOX15, DYNC1I1, HSPA9, CIRBP, RTRAF, GCC1, SUPT16H, SRPK2, CNOT8, STUB1, DEXI,
SERTAD1, SSB, PIN4, ZC3H15, FOXK2, DNAJC8, XRCC6, RBM39, TMA7, HNRNPU, RPS2, CCNB3, HMGB1, VRK1, SYNE1, H1-5, NUCLEOLIN, POLR2H, TTN, HNRNPA3, KAT7, RPS18, TSLIG3A, HUS1, POLG,
RPL26, MACF1, H1-3, EPB41L4A, HYCC2, RPS3A, RPS23, RNMT, RAD51AP1, LSM14A, POLR3H, FOS, XRCC5, TERF1, H1-10, HNRNPDL, MRPS23, BANF1, RPL38, RNASEH1, TRMT61A, LUC7L2, C8orf33, H4C6, PSMD4,
POLR3D, LYZ, SMARCAL1, PCLO, C19orf53, RECQL, ERI1, IMPDH2, MAP4, TOP1, CCDC28A, G3BP2, FGF12, METTL17, SUB1, RPL32, CSNK2A2, CNBP, TIAL1, RPS15A, RPL39L, RPA3, CCDC59, RFC2, MGME1,
RPS10, PPARG, DDB1, CLIP4, UHRF1, UNG, RABEPK, SRSF7, TAF1D, HNRNPA0, CTTN, NOL7, RPL31, ALKBH2, DDX5, RPS4X, G3BP1, YBX3, PCNA, PRKCA, IFRD2, APTX, RPS26, RPL8, NOP16,
CMAS, FBL, SPANXN4, RPL23A, MORF4L2, LIN28B, NCBP3, HNRNPAB, HSPA8, HNRNPM, PRKDC, H1-0, RFC4, SLAIN2, CTCF, MSI2, PDAP1, DDX55, RPS3, MARK2, DUX3, PEG10, NOC2L, GLIPR2, PNKP,
HUWE1, RPS7, POLG2, TMEM252, GLUD1, H1-2, ZNF239, HNF4A, DENND6B, KANSL2, MSH6, RPS14, TRIM44, EWSR1, RAD1, LIG3, EHHADH, SRSF3, KLF3, H1-4, TARDBP, PARP2, EBAG9, U2AF2, NOPCHAP1,
NCAPG, SRP19, RPL37, RPS24, TLE1, PCBP1, PSIP1, CGGBP1, HMGA1, RBMX, HNRNPA1, TSLIG2, PTBP1, RPL17, HNRNPA2B1, OTUD6B, USP10, RPS4Y1, SSRP1, RBM14, PRR15, RPL27A, THAP11, RFC5, ASF1A,
TSLIG3B, TBC1D22B, PABPN1, POLR3E, AURKA, ANXA2

Link: http://www.ncbi.nlm.nih.gov/gene/5423
